Transcription factor: ZNF205 (zinc finger protein 205)
Species: Homo sapiens
Database: ChEA3 tissue library, breast
Content: genes co-expressed with the factor in samples of this tissue

Co-expressed genes (300):
RHOT2, PIGQ, RAB40C, TELO2, FAAP100, WDR24, UBALD1, PTOV1, FASTK, PPP1R16A, SNAPC4, NOXA1, IDUA, ACAP3, SHARPIN, RABEP2, MIB2, CTBP1, CHTF18, ZC3H3, PNKP, SIX5, SPPL2B, E4F1, MYL5,
CAPN15, ZNF865, SF3A2, ZNF213, RFNG, CLASRP, C1orf159, RING1, CEP131, CLCN7, TMEM259, POLRMT, MAPK8IP3, TSC2, HDAC10, HGS, ZNF653, FBXL19, OGFR, LZTS2, DMPK, ZBTB48, TP53I13, PPP1R12C, NPDC1,
NME3, SSBP4, GPS1, DGKQ, ENKD1, TNK2, ADCK5, RPUSD1, FKBP8, ZNF768, MED25, DUS1L, FZR1, RHBDF1, DHX34, RABL6, RHPN1, ZFTRAF1, ANAPC2, DPP7, FBXW5, ROGDI, GLI4, ARFGAP1, PIDD1,
ATP13A1, METTL26, TRMT2A, CNKSR1, TAF1C, DCAF15, KIFC2, PICK1, B4GALNT4, BRF1, RAB11FIP3, PRR22, CAPN10, SCAF1, HAGHL, LMF2, MIIP, TMEM175, ATG4B, AKAP8L, PLEKHH3, SCRIB, SYMPK, LMF1, STK11,
HSF1, CRIP2, SLC2A4RG, SLC75A1, BTBD2, AMDHD2, LRRC45, WASH7P, ARVCF, FAAH, D2HGDH, KCTD13, DVL1, GRAMD1A, MCRIP1, ZNF316, VPS9D1, TBL3, RASSF7, WASH3P, TBC1D10B, RP11-514P8.6, PPP1R37, FIZ1, RTEL1-TNFRSF6B,
SLC38A10, TAF6L, RNF31, XAB2, LIME1, CAMSAP3, INTS1, PRR36, MTA1, RUSF1, TRABD, HMG20B, CPTP, DNASE1L2, WDR90, NEURL4, PAK4, THOC6, PGAP6, ZNF692, NOC4L, SLC25A29, WBP1, HOOK2, TUBGCP6,
RBBP8NL, SGSM2, CHKB-CPT1B, ABHD17A, GAA, APBB3, RP11-274B21.3, SCNN1D, SLX1A, PFKL, CPSF1, PKD1P6, AGAP3, PIP5K1C, HEXD, TAFAZZIN, ZBTB17, METTL25B, TCIRG1, MCRIP2, MGRN1, EHMT2, ARMC5, SIRT6, FBRSL1,
FAM234A, PLEKHN1, MAP3K11, FAHD2CP, WASH2P, LRCH4, TRMT1, TEPSIN, STK25, IRF2BP1, SHC2, ZNF775, SARS2, PARP10, SCRN2, CSNK1G2, PELP1, EML3, ARHGAP33, PHRF1, AP1G2, CEP170B, DGKZ, GPAA1, CFAP410,
ZNF598, ZNF524, MMP17, GPSM1, FBXO46, CC2D1A, HSF4, BICDL2, SH3GL1P3, KPTN, ATP13A2, INAFM1, CRACR2B, EPS8L1, ZNF282, TYK2, PWWP2B, PACS2, MXD4, FHIP2B, ZNF444, ADAMTS13, MZF1, SLC67A1, TLE5,
NCKAP5L, LMNTD2, ABHD16B, MYO15B, HIP1R, IFT140, TNRC18, PNPLA7, SIGIRR, ZNF784, SLC33A2, INTS11, CPT1B, WASHC1, TSSC4, INPPL1, NAPRT, FAM156B, ZNF358, LRP3, CCDC154, MAN2C1, TNFRSF14, PIAS4, PLXNB1,
TBC1D17, HES4, IRF3, LTBP3, ZNF787, WDR6, LZTR1, RNPEPL1, CABIN1, MMP25, RP11-34P13.15, AC093838.4, KAT8, PKD1, MAP1S, RTEL1, KAT2A, SLC25A10, ASPSCR1, TMEM86B, TRAPPC14, SBNO2, OBSL1, DENND6B, ELMO3,
AC138969.4, INPP5E, TCEA2, CCS, NUBP2, STRN4, MIER2, SLC4A2, RP11-1212A22.1, SMARCA4, WDR18, CCDC106, OXLD1, GAK, LRRC56, SNRNP70, ZNF837, CIAO3, DNAJC4, SLC49A3, INO80E, ARHGEF16, KMT5C, XRCC3, MROH1
